# protein N-linked glycosylation (GO:0006487)

Organism: Caenorhabditis elegans
Source: WormEnrichr library Coexpression Predicted GO Biological Process 2018
Set type: genes predicted for the term from their co-expression with genes already linked to it

Genes (200):
acl-11, acl-9, adm-4, air-1, aka-1, algn-2, algn-8, aos-1, ape-1, aph-1, app-1, B0041.5, bath-42, bli-4, C04B4.2, C11D2.4, C17G10.1, C47D12.2, C47E12.2, C55B6.1, cam-1, catp-6, catp-8, cdc-7, cdk-1,
ced-7, cgt-3, chn-1, chup-1, clh-5, cnep-1, cogc-5, cogc-6, copd-1, cpna-3, crml-1, ctf-8, cua-1, cup-15, cup-5, cyb-2.2, cyy-1, czw-1, dhhc-3, drp-1, edc-3, ehbp-1, eif-2A, eri-1, erl-1,
ero-1, F13H10.3, F30F8.9, F44B9.8, F44E7.4, fars-1, fbxl-2, fbxl-3, fecl-1, fem-3, fntb-1, fzo-1, gen-1, gfl-1, ggtb-1, gld-3, glp-1, gna-2, gon-14, got-2.1, gpaa-1, gro-1, haf-3, hira-1, hmp-2,
hop-1, hpr-17, hrdl-1, hst-6, hyl-1, ile-1, ima-1, imp-1, imp-2, imp-3, ints-2, inx-14, ire-1, K05C4.5, lag-1, let-92, lmn-1, mans-1, mans-4, marc-3, mcm-7, mec-15, meg-1, meg-2, meg-4,
mel-26, mes-1, metl-1, mett-10, mex-6, mig-23, moc-3, mogs-1, mom-2, mut-7, natb-1, natc-1, nepr-1, nfi-1, nfyc-1, npp-10, npp-15, npp-22, nra-2, nstp-10, ntp-1, nuo-4, odr-8, ooc-5, ostb-1,
paa-1, pak-2, pam-1, pas-2, patr-1, pbs-7, pdi-1, pdi-3, pgap-1, pgs-1, pigg-1, pigo-1, pigv-1, pink-1, pkc-3, plk-1, popl-7, pos-1, prp-18, ptr-2, R74.7, rad-51, rad-8, rbbp-5, rfc-4,
rfth-1, ribo-1, rpn-5, rpn-9, rpt-1, rpt-2, rpt-3, sec-61.A, sec-8, sel-10, skih-2, skpt-1, slc-17.2, slc-36.1, spn-4, sqv-7, srdf-3, srgp-1, srp-7, stt-3, sun-1, sur-2, T16G12.6, tag-123, tbg-1,
tbp-1, tftc-3, tin-44, tmed-1, tra-2, trpp-6, tsp-12, tut-2, uba-1, ubc-7, ubq-1, ufd-3, usip-1, usp-46, usp28, vacl-14, vps-26, xpo-3, Y38A10A.7, zif-1, zipt-11, zipt-2.4, ZK524.4, ZK686.3, ZK858.6
